Organism: Mus musculus
Source: miEAA, miRWalk GO mature

microRNAs (5):
mmu-miR-9-5p, mmu-miR-362-5p, mmu-miR-340-5p, mmu-miR-136-5p, mmu-miR-15a-5p

microRNA set: GO0046512 sphingosine biosynthetic process
